Organism: Mus musculus
Source: miEAA, NPInter mature

microRNAs (6):
mmu-miR-221-3p, mmu-miR-302c-3p, mmu-miR-137-3p, mmu-miR-204-5p, mmu-miR-205-5p, mmu-miR-211-5p

microRNA set: Gxylt1
